negative regulation of DNA recombination
Aspergillus nidulans FGSC A4, Gene Ontology annotations

Any process that stops, prevents, or reduces the frequency, rate or extent of DNA recombination.

Identifier: GO:0045910
Synonyms: down regulation of DNA recombination; down-regulation of DNA recombination; downregulation of DNA recombination
Parent terms: is a regulation of DNA recombination; is a negative regulation of DNA metabolic process
Regulates: negatively regulates DNA recombination
Aspect: biological process
Evidence codes: IBA biological aspect of ancestor

Genes annotated directly (1):
- hhoA: involved in, IBA
